Organism: Homo sapiens
Source: DisGeNET, all sources
Class: Disease or Syndrome

Score 0.1 to 0.3 (6):
ARSB, COL2A1, EXT1, EXT2, GALNS, GLB1

Score below 0.1, mostly text-mined (6):
APOE, CSF2, EPO, IL6, LAMC2, PART1

Disease: Cervical myelopathy
UMLS: C0149645
